U2-type catalytic step 1 spliceosome
Sus scrofa, Gene Ontology annotations

A spliceosomal complex that is formed by the displacement of the U1 and U4 snRNPs from the precatalytic spliceosome; the U2, U5 and U6 snRNPs remain associated with the mRNA. This complex, sometimes called the activated spliceosome, is the catalytically active form of the spliceosome, and includes many proteins in addition to those found in the U2, and U5 and U6 snRNPs.

Identifier: GO:0071006
Synonyms: major catalytic step 1 spliceosome; U2-type activated spliceosome
Parent terms: is a U2-type spliceosomal complex; is a catalytic step 1 spliceosome
Aspect: cellular component
Evidence codes: IBA biological aspect of ancestor; IEA electronic annotation; ISS sequence or structural similarity

Genes annotated directly (3):
- A0A5G2QJP9: part of, IBA
- EIF4A3 (eukaryotic translation initiation factor 4A3): part of, ISS; IEA
- YJU2 (YJU2 splicing factor homolog): part of, IBA; IEA

Genes annotated directly: part of, IEA (52):
SLU7, SNRPD1, EFTUD2, SNRPF, SF3A2, DHX8, CACTIN, PRPF19, PRKRIP1, SF3B5, CRNKL1, PPIL4, SNRNP40, DHX38, SNRPA1, BUD13, CWC22, SNW1, FAM32A, SNRPG, PRPF8, RBMX2, KIN, PPIL1, SF3B2,
LOC100624586, WDR70, SNIP1, XAB2, PPIL2, CIRSR, RBM8A, ISY1, SYF2, PPWD1, SF3A1, CWC15, PHF5A, SNRPE, SRRM1, AQR, BCAS2, CDC40, MAGOH, SF3B6, CASC3, SF3B3, SF3B4, SF3A3, CWC25,
SRRM2, DHX16
